Organism: Mus musculus
Source: MSigDB 2026.2.Mm, GO biological process

Members (184):
Slc1a3, Ank, Apol7c, Ttyh2, Abcc6, Mfsd8, Slc17a7, Abcb1b, Car2, Slc5a5, Apol11b, Slc4a9, P2ry6, Slc34a1, Car7, Gabra5, Fgf23, Clic4, Ip6k2, Slc12a6, Slc11a1, Clcn2, Slc26a5, Chrm5, Slc20a1,
Slc13a4, Slc6a1, Casr, Slc37a4, Slc17a4, Slc1a1, Slc17a1, Clca1, Glra4, Glra3, Clns1a, Gabrq, Xpr1, Slc17a8, Wnk4, Slc13a1, Slc12a9, Ano4, Slc34a2, Slc25a27, Ano6, Slc26a6, Tspo, Fgfr1, Gabrr2,
Slc4a8, Slc12a1, Aqp6, Slc20a2, Gabrb3, Slc12a4, Slc17a6, Slc26a1, Ros1, Clcn6, Slc26a9, Slc26a8, Glra2, Gabrp, Tg, Slc12a3, Gabrd, Ttyh3, Clca2, Slc26a10, Slc26a2, Nmur2, Sfrp4, Slc12a5, Clcn3,
Mfsd5, Slc5a8, Clcnka, Slc4a3, Apol7e, Gabra4, Kcnk1, Nmur1, Ttyh1, Trpv1, P2rx5, Gabrg2, Gabra6, Clcn7, Abcg3, Prkg2, Clcc1, Gabre, Clca3a2, Cftr, Kcne2, Slc4a2, Stc2, Clca4a, Slc37a2,
Clic5, Cebpb, Atp8b1, Apol9b, Gabrg1, Gabrb1, Slc25a14, Ucp2, Tmc4, Slc6a2, Clca3a1, Kcnk2, Slc25a10, Slc5a6, Ano8, Slc4a11, Best2, Apol11a, Racgap1, Slc26a4, P2ry4, Ano7, Gabrb2, Gabrr3, Gabra2,
Kcnq1, Bsnd, Gabrg3, Ano9, Gabra3, Ostm1, Slc37a1, Slc25a30, Ano5, Fgfr4, Slc26a3, Slc1a7, Apol10a, Abcg2, Ano1, Apol7b, Apol9a, Slc6a14, Apol8, Slc12a7, Apol10b, Cldn3, Glrb, Ano2, Slc4a1,
Abcb1a, Mtor, Slc26a7, Clic3, Clcn4, Clcn1, Lrrc8a, Glra1, Slc12a2, Atf4, Apol7a, Slc25a3, Slc1a4, Slc17a3, Gabrr1, Best1, Vdr, Slc34a3, Clic6, Clcnkb, Enpp1, Chgb, Clcn5, Ano10, Gabra1,
Clca3b, Slc26a11, Clca4b, Oca2, Pacc1, Clic1, Pcyox1, Slc12a8, Best3

Gene set: GOBP_INORGANIC_ANION_TRANSPORT
inorganic anion transport
Exact source: GO:0015698
